guanine/thymine mispair binding
Homo sapiens, miEAA, miRPathDB GO Molecular function mature

microRNAs (1):
hsa-miR-155-5p
